Organism: Homo sapiens
Source: Human Protein Atlas

Genes (321):
ETV1, SYT4, RGS11, SAMD14, ZBTB18, KIF25, HTR5A, FRS3, IGLON5, BTBD3, CXXC5, ATP8A2, NAP1L2, POLR3F, TMEM132E, SLC35F3, MAPK8, SLC8A2, MICU3, KSR2, RASGEF1C, NMNAT2, TRAPPC6B, LRFN1, NRIP3,
WSCD2, CD160, GRIK2, KLC1, POU6F1, KCNC3, FGF20, GRIA1, FAM241B, PCDHA12, FAM131B, SRGAP3, KCNA2, NOVA1, CPLX2, ADAM22, H2BC26, GRIN2C, MYT1, SYNDIG1, MAST1, VAMP4, RUNX1T1, PCDHA8, CDH22,
NRXN2, RBFOX3, APBB1, PANX2, TENM1, SCN8A, SYT3, ELAVL3, SMIM18, LY6G5C, NECAP1, NRN1, CAMK4, B4GALNT1, AJM1, SPTBN4, CACNG2, UNC13A, GPRIN1, PPP2R5B, SYT2, RTN4R, TMEM63C, GABRB2, ST18,
KCNK12, TRIM67, BSN, PPFIA4, KCNC4, TMEM151B, HTT, ELP4, PPIAL4H, RIT2, GPR19, PSD3, NDST3, TRIM37, RIMS1, LHX5, PABPN1L, CHD7, CDK14, ALS2, JAKMIP2, STXBP5L, GRIA4, RNF112, SCRN1,
PCDHA5, RTN1, ARHGDIG, CAMK2N2, DYNC1I1, LRRC37B, IGDCC3, NOL4, TSPAN5, KHDC3L, ANKRD6, STH, RNF182, NHLH2, ANKRD34C, ST8SIA5, DIRAS2, SNAP91, GLB1L3, MAGEE2, KNDC1, PCDHA11, SPOCK1, TMEM229B, INSM1,
FABP7, CACNA1B, CRMP1, CLVS1, GRM1, PGBD5, PAFAH1B3, KIAA0408, NEUROD2, RGS17, TMEM163, B4GALNT4, SMIM13, CLSTN1, SLC25A41, SNURF, RASGRF1, AP3B2, FAM131C, NRXN3, ADAM11, KCNC1, MAPK9, SRRM3, SYNGR1,
RELN, PCDHA6, CDYL2, PARP6, STXBP1, CCDC85C, ZDHHC11B, RAB15, PDZD7, KANTR, TERF2, CNKSR2, VWC2, RAB26, ELMO2, PCDHA4, CAMKK2, MAP3K9, RHBDL1, KCNK1, H3C14, APBB3, GLRA2, LHFPL4, STRC,
FRMPD3, KCND2, CNTNAP1, TMEM266, IGSF21, KCNJ9, KCNJ6, CLVS2, IQSEC3, CALB2, GPR162, PODXL2, KIF26B, GALNT9, GPR12, SEZ6L2, KCNA1, XKR7, CACNA1G, ASPHD2, DNM3, UNC13C, NREP, CA10, GLCE,
SCRT1, APBA2, PTK2B, MADD, EPHB1, STMN2, SEMA4F, RPS6KL1, DISP2, BHLHE22, FGF14, TSPYL4, CDH18, NPFFR1, KCND3, TRIM46, FUT9, UNC80, GALNT13, L1CAM, SPOCK2, NPTX1, BEGAIN, GOLGA7B, HECTD4,
FGF17, NAP1L3, SLC12A5, RAB39B, NBPF20, CPNE9, MICAL2, TCEAL6, PKIB, GDI1, CELSR3, FBXO44, EGR4, PURG, GABRA1, UNC79, GPR83, CLIP3, NAPG, PREPL, PLPP4, SLC25A22, CNTN6, BEND6, NOMO3,
ATP6V0E2, CADM3, IPCEF1, KCNT1, ZNF493, BCL7A, RUFY2, USP33, SH3GL2, ANKRD18B, NOS1AP, SLC7A14, PRRT1, USP27X, ATP2B2, PTPRR, OPRM1, KCTD8, MEGF11, CELF3, ABCB9, OTUD7A, CLSTN3, DGKG, RNF144A,
SCN2A, ACTL6B, CACNB4, SSTR2, SEZ6, SNAP25, AMER3, OPCML, GAS7, TMEM145, PRKCE, DOCK3, CRTC1, C14orf132, PAK5, OR1F1, CHN2, TUBB4A, STX1B, RALYL, CALN1, UNC5A, LZTS3, ANKRD34A, YPEL4,
ATP6V1G2, PCNX2, SNCB, PRKCZ, ZIC3, DPF3, TTC7B, PPP1R17, PCDHGC4, GABRD, KRT222, RIPPLY2, GPR158, PRR36, SLC6A7, KLC2, MATCAP2, KCNJ3, TMEM178A, EIF4E1B, ERAS

Gene class: Tissue expression cluster 27: Cerebellum - Synaptic function
